Disease: pachyonychia congenita
Species: Rattus norvegicus
Database: Rat Genome Database disease ontology annotations
Description: A syndrome that is characterized by hypertrophic nails and hyperkeratosis of the hands and feet and has material basis in gene mutations that result in changes in keratin.
Identifier: DOID:0050449
Synonyms: congenital pachyonychia; congenital pachyonychias; pachyonychia congenita syndrome; PC-K6A
Parent terms: is a autosomal dominant disease; is a ectodermal dysplasia; is a nail disease
Child terms with annotated genes: steatocystoma multiplex (1); Pachyonychia Congenita 2 (1); Pachyonychia Congenita 1 (1)
Evidence codes: ISO sequence orthology; ISS sequence or structural similarity

Genes annotated directly (2):
- Krt16 (keratin 16): ISO from CTD; ISS from MouseDO
- Krt17 (keratin 17): ISO from CTD
